microRNA set: ACTL8
Species: Homo sapiens
Database: miEAA, NPInter precursor

microRNAs (2):
hsa-mir-26a-1 hsa-mir-148b
